# telethonin binding

Organism: Bos taurus
Source: Gene Ontology annotations
Aspect: molecular function
Evidence codes: IEA electronic annotation

Binding to telethonin, a protein found in the Z disc of striated muscle and which is a substrate of the titin kinase.

Genes annotated directly (3):
- CSRP3 (cysteine and glycine rich protein 3): enables, IEA
- MYOZ2 (myozenin 2): enables, IEA
- BMP10 (bone morphogenetic protein 10): enables, IEA

Identifier: GO:0031433
Parent terms: is a cytoskeletal protein binding
